# KCNQ2

Organism: Homo sapiens
Source: Harmonizome dataset Pathway Commons Protein-Protein Interactions
Set type: interacting protein
Association: protein-protein associations from low-throughput or high-throughput protein-protein interaction data
Measurement: association by data aggregation

potassium channel, voltage gated KQT-like subfamily Q, member 2. The M channel is a slowly activating and deactivating potassium channel that plays a critical role in the regulation of neuronal excitability. The M channel is formed by the association of the protein encoded by this gene and a related protein encoded by the KCNQ3 gene, both integral membrane proteins. M channel currents are inhibited by M1 muscarinic acetylcholine receptors and activated by retigabine, a novel anti-convulsant drug. Defects in this gene are a cause of benign familial neonatal convulsions type 1 (BFNC), also known as epilepsy, benign neonatal type 1 (EBN1). At least five transcript variants encoding five different isoforms have been found for this gene. [provided by RefSeq, Jul 2008] (NCBI Entrez Gene Database, 3785)

Genes (5):
- PRKCA (protein kinase C alpha)
- CALM1 (calmodulin 1)
- KCNQ3 (potassium voltage-gated channel subfamily Q member 3)
- KCNQ1 (potassium voltage-gated channel subfamily Q member 1)
- ARIH2 (ariadne RBR E3 ubiquitin protein ligase 2)

Link: http://www.ncbi.nlm.nih.gov/gene/3785
